# regulation of exit from mitosis

Organism: Rattus norvegicus
Source: Gene Ontology annotations
Aspect: biological process
Evidence codes: IBA biological aspect of ancestor; IEA electronic annotation; ISO sequence orthology; ISS sequence or structural similarity

Any process involved in the progression from anaphase/telophase to G1 that is associated with a conversion from high to low mitotic CDK activity.

Genes annotated directly (6):
- Cdc14a (cell division cycle 14A): involved in, IBA
- Cdkn1b (cyclin-dependent kinase inhibitor 1B): acts upstream of or within, ISO
- Cdkn1c (cyclin-dependent kinase inhibitor 1C): acts upstream of or within, ISO
- Mad2l1bp (MAD2L1 binding protein): involved in, IEA; ISO
- Npm2 (nucleophosmin/nucleoplasmin 2): involved in, ISO
- Zw10 (zw10 kinetochore protein): involved in, ISS; IEA; ISO

Further genes annotated to more specific terms (8):
Mir124-3, Birc5, Ube2c, Neurog1, Tgfb1, Mir124-1, Rgcc, Mir124-2

Identifier: GO:0007096
Parent terms: is a regulation of mitotic cell cycle phase transition
Regulates: regulates exit from mitosis
Child terms with annotated genes: negative regulation of exit from mitosis (1); positive regulation of exit from mitosis (7)
